# Snx12

Organism: Mus musculus
Source: miEAA, miRTarBase mature

microRNAs (10):
mmu-miR-466n-5p mmu-miR-669m-5p mmu-miR-466l-5p mmu-miR-541-5p mmu-miR-466k mmu-miR-466i-5p mmu-miR-466h-5p mmu-miR-466m-5p mmu-miR-466d-5p mmu-miR-466j
